Tic, Motor
Homo sapiens, DisGeNET, all sources

UMLS: C0751900
Class: Sign or Symptom

Score 0.3 or more (1):
- SNAP25 (synaptosome associated protein 25)

Score 0.1 to 0.3 (5):
HDC, PDGFB, PANK2, SLITRK1, PTCHD1
